antennal lobe glomerulus VP3
Drosophila melanogaster, Alliance of Genome Resources curated wild-type expression

Ventro-posterior glomerulus of the adult antennal lobe. It lies dorsolateral to glomerulus VP1.

Identifier: FBbt:00003929
Synonyms: antennal glomerulus VP3; cold glomerulus; lateral PAP; lateral proximal antennal protocerebrum; VP3
Parent terms: is a antennal lobe glomerulus VP; is a adult thermosensory antennal lobe glomerulus

Genes expressed here (1):
- brv1 (brivido-1): (adult stage, in situ reporter) PMID:21335241
